# Ambrisentan

Organism: Homo sapiens
Source: DSigDB
Evidence: approved drug, PubChem bioassay activity

Targets (2):
- EDNRB (endothelin receptor type B)
- EDNRA (endothelin receptor type A)
